ZNF382 (zinc finger protein 382)
Homo sapiens, ChEA3 tissue library, retina

Content: genes co-expressed with the factor in samples of this tissue

Co-expressed genes (300):
ZNF529, ZNF334, ZNF549, ZNF663P, DZANK1, ZNF439, ZNF793, ZNF234, ARMCX4, ZNF431, TM2D3, FBXL20, ZNF224, ZNF419, ZNF840P, ZFP14, STARD9, ZNF546, FAM227A, RIC3, L3MBTL1, ZNF8, CEP43, GPR137C, LINC02210,
ZNF585A, ZNF649, SEPTIN7P2, CES4A, DRC8, ZNF445, HUNK, RSKR, AC024560.3, TUBGCP4, ZNF826P, ZNF100, ZNF814, ARL10, CTD-2554C21.2, SEC61A2, ANKDD1A, LY6G5B, ZNF605, ZNF493, DNAL1, MTND5P1, RP11-111M22.2, KRABD5, ZNF333,
POLR1HASP, ARPIN, ZNF83, ZNF226, ZNF286B, ZNF542P, ZNF429, ZNF583, CFAP70, TVP23A, ZNF548, LINS1, SLC25A53, RNF115, ZNF891, LLNLF-187D8.1, ZNF154, WDR73, ZNF587, EFHC1, ZNF527, ZNF785, HEMK1, SCD5, GSDMB,
SOCS7, USP33, ZNF430, CACNA1A, STXBP4, ZNF37BP, ARIH1, NEXMIF, RUFY2, PAK1, DMAC2L, CECR2, ERI1, C17orf75, CCDC180, CATSPER2, CRLF3, ZNF471, TBCK, ZNF43, BCLAF3, DET1, ZNF397, ALG9, S100PBP,
TERF1, ZC3H8, SLC1A6, NAIP, MPHOSPH8, NHS, ZNF285, ADCY10P1, RRN3P1, SAXO2, DZIP3, CDKL5, CEP95, ZNF568, DCDC1, ZSCAN30, RYR3, HERC2P9, CARD8, PARP6, CHRNA7, ZNF776, ODF2L, RNPC3, HEMK2,
ZNF70, RPS6KA5, NCALD, ZNF280D, CACNA1E, GTF2IP12, UNC80, MRPS31P5, AK9, ZNF789, LRRC57, PIK3C3, LARGE1, ZNF788P, ZNF506, ZDHHC15, INTU, METTL6, MTCO3P43, DISP2, NBPF1, ZNF383, SRRM4, ZNF766, FSD2,
THUMPD1, TMEM170A, C12orf76, ZNF726, ZNF567, ZNF624, LRRC28, DDHD1, ZNF480, PEAK1, GPALPP1, HIBCH, RP11-6L6.2, ZNF558, VTCN1, BACH2, ZMYM6, ZNF773, RPP14, FGF13, LRCH3, CCDC90B, GTF2IRD2, CATSPERG, ZNF85,
ZNF626, GATAD1, SMIM8, RP11-619A10.1, PROCA1, CCDC144BP, ZNF253, XKR4, HINFP, GALNT8, ZNF135, SPEF2, GOLGA2P5, DNM1P51, ZNF37A, CACNA1C, ZNF519, GSTM2, HYPK, CSPG4P12, KLF8, ZNF780A, ZNF765, NCBP3, ZKSCAN3,
PDE10A, ZNF562, PIAS1, RP11-504P24.3, CIBAR2, IKZF4, DRAXIN, ZNF264, AP4S1, CDH7, RALGPS1, ARID4A, KIN, GRIN2B, NTRK3, EIF4ENIF1, FAR2P1, IFT81, LRP2BP, KPNA5, SETD4, GANC, ZBTB8B, MPV17L, ZNF713,
TPTEP1, EPB41L4A, ZNF675, ZNF708, ZNF614, FNTA, THAP6, ORC4, TUBE1, GABPB2, RIPOR2, USP49, DACT3, PLCXD3, FIRRM, ZNF599, FBXL2, TTLL9, VN1R21P, RP11-437B10.1, ZNF491, CDKL3, AP000347.2, ZNF571, SLC12A6,
LRIG2, KANSL1L, C15orf40, RAD54L2, TDRD9, LSAMP, WDR31, GFOD2, OSGEP, INKA2, PIPOX, ZNF441, ZNF677, CEP126, TEX9, NDUFAF5, ASGR1, TRIM52, RFX7, ENTPD1, RPAIN, NPIPA1, DTWD1, ZNF570, C22orf39,
ZNF93, ZNF609, USP32P1, DPY19L3, TRIM64B, IFT20, FAM228B, ZNF426, LRRC74BNL, SLC25A40, EIF2AP4, KSR2, PXYLP1, ZNF528, RSRP1, FAR2P2, ATE1, AC026369.1, LIN52, CD300E, CX3CR1, RP11-160C18.2, HACD3, RP11-517P14.7, ZNF225
